Organism: Danio rerio
Source: Gene Ontology annotations
Aspect: biological process
Evidence codes: IBA biological aspect of ancestor; IEA electronic annotation; IMP mutant phenotype

Genes annotated directly (6):
- nyap2b (neuronal tyrosine-phosphorylated phosphoinositide-3-kinase adaptor 2b): involved in, IEA; IBA
- si:rp71-17i16.5 (si:rp71-17i16.5): involved in, IBA; IEA
- mtmr8 (myotubularin related protein 8): acts upstream of or within, IMP PMID:20815916
- itgb1a (integrin subunit beta 1a): acts upstream of or within, IMP (part of positive regulation of sprouting angiogenesis; part of positive regulation of vascular endothelial cell proliferation) PMID:27780917
- pik3cg (phosphatidylinositol-4,5-bisphosphate 3-kinase, catalytic subunit gamma): involved in, IBA; IEA
- nyap2a (neuronal tyrosine-phosphorylated phosphoinositide-3-kinase adaptor 2a): involved in, IEA; IBA

Genes annotated directly: involved in, IBA (8):
irs1, irs2b, irs4a, irs4b, myo16, pik3ca, pik3cb, si:ch73-335l21.1

GO term: phosphatidylinositol 3-kinase/protein kinase B signal transduction
An intracellular signaling cassette that starts with phosphatidylinositol 3-kinase (PI3K) activation, production of phosphatidylinositol 3-phosphate (PI3P), activation of PDK1, which recruits and ending with the activation of protein kinase B (PKB, also known as Akt). PI3K is activated by cell surface receptors. Note that PTEN is an inhibitor of the pathway.
Identifier: GO:0043491
Synonyms: phosphatidylinositol 3-kinase signaling/protein kinase B signal transduction; PI3K-PKB/Akt pathway; PI3K/Akt signal transduction; PI3K/PKB signal transduction
Parent terms: is a intracellular signaling cassette
